Gene set: GOBP_CALCIUM_ACTIVATED_PHOSPHATIDYLCHOLINE_SCRAMBLING
Species: Mus musculus
Database: MSigDB 2026.2.Mm, GO biological process
Description: calcium activated phosphatidylcholine scrambling
Exact source: GO:0061590

Members (6):
Ano9, Plscr4, Ano3, Ano6, Ano4, Ano7
